Transcription factor: ZNF765 (zinc finger protein 765)
Species: Homo sapiens
Database: ChEA3 tissue library, cervix
Content: genes co-expressed with the factor in samples of this tissue

Co-expressed genes (300):
CROCCP3 ZNF383 ZNF470 ZNF761 RP11-568K15.1 PEX5L FER1L5 ZNF19 RP11-226E21.4 ACSM3 ZNF891 PDXDC2P IFT38 UBE2Q2P2 ZC3H6 GALNT16 RP11-252A24.2 CHFR RUNDC3A ZNF969P ZNF154 SLC71A3P MRPS31P5 ADCY2 ELN
SUGT1 XKR4 C2orf92 ZNF573 PRSS3P2 AC007040.11 GTF2IP7 YIPF4 DFFB ACYP2 FRG1HP GAN ZNF564 IQANK1 FGD5 CA5B CCDC200 RP11-212D3.2 ZNF345 RPL23AP87 OR2AT1P LCE3A RP11-502F1.2 ATP2C2 MED28P8
IGKV1-35 RSU1P2 ZNF605 ZNF611 OR2A25 KIF27 PRSS3P3 HAPSTR1 H3C6 SLC25A34 TPTEP1 GRIN2A RPSAP35 PARGP1 ZNF529 OR5B10P UHRF2P1 MDM2 ERCC4 CCDC32 RP13-644M16.4 VN1R40P PGM5P2 CTD-3088G3.8 VXN
BCLAF3 OR8B8 RP11-74M13.6 ASRGL1 SCIMP PDZK1 OR1R1 MALRD1 OR5H6 FAR2 GANC VN1R34P IGF1 ZNF28 OR5G3 CTC-352P4.1 OR5BC1P RP11-815I9.3 POM121L9P SYNE3 TCTN2 ZNF839 KCNN3 VDAC1P8 RP11-350E12.6
FAM166AP4 GBGT1 USP17L1 POLR1HASP RORA AC007327.6 PGCKA1 TRBV11-3 RPL21P109 FAM153B RP3-449O17.1 KCNE3 BMS1P17 OR10G2 HDAC9 CCDC180 CTC-312O10.2 TRAJ54 RP11-179A10.3 LRRC37A3 ANO5 TULP4 CCDC192 AKTIP RP11-241I20.4
RBM4B SLC25A51 RP11-1267H10.4 R3HDM2 RGS9 SLC28A2 SASH3 SMIM31 STXBP4 MAP3K1 SERHL2 BEAN1 RP11-368M16.7 CASP8AP2 ZC3H12B GTF2IP12 DEFA5 CHST12 DCP1A AC007237.2 XKR5 AC171558.2 PIGL KRASP1 SIAH1
TMEM191C NUDT7 TRAJ37 AAMDC RHEX HMGN2P9 ABRAXAS1 ZC3H10 ARSLP1 BMS1P4 SMIM8 PPP2R2D CHST6 FAM153A ZNF518A CHMP4A HLA-L SYNJ2BP TAOK1 RP11-701H24.9 DMAC2L RPH3AL LINC00674 RP4-710L4.2 OR7E140P
VENTXP7 GUSBP2 RP11-583F24.7 FRRS1L RP11-143N13.4 CAPN5 ADIPOQ RP11-810K23.6 BMS1P2 OR51C1 EMP2 OR1D3P NXF2 UPK1A AC087499.9 ZNF583 AC129778.2 GFOD3P SEPTIN7P2 USP6NL AC171558.1 IYD RP11-6L6.2 OR8B10P HOMER2
AC243587.1 HMGN2P5 AMY1B RP11-497H16.7 KCNJ13 FAM166AP2 RBMY2BP ZNF778 LRRD1 ZNF773 SERPINA15P CCND2P1 RP11-458D21.5 NCAM1 AC097374.2 OR7E25P NFATC3 MEF2C RP11-52B19.10 ADH1B RP1-37E16.12 SLC47A1 SLC16A12 RP11-132M7.2 IGLV3-24
AF213884.1 CLCP1 TMEM231 ZNF813 TRPV5 CYP4A27P RP1-283E3.4 OGFRL1 DNAI4 TPRG1 C10orf143 ZNF283 EEF1DP2 VSTM4 RP11-351O2.2 RP11-111F5.5 TMF1 FAM238B TRGV4 OR7E35P MPEG1 RP11-294C11.1 SEPTIN7P6 DNAJB13 CAMK2A
RP11-10F11.2 DGCR5 BEND7 RNF32 AGAP13P CDH6 RP11-241I20.5 CLSTN2 SUGT1P3 BP-2189O9.2 TPTE2P6 ANKRD18CP RP11-294C11.3 CH17-212P11.5 VN1R37P ZNF600 VENTX LILRP2 RP11-504P24.3 RP11-124L9.6 CTD-2302A16.2 LRRC74BNL LMCD1 SAA2 RP11-294C11.11
ZNF417 OR5AH1P CLCA1 DPPA3P3 IGLV3-12 RASA4B ZFP92 SHE RYR3 RP11-755J8.1 GATM CCDC150P1 SPECC1L-ADORA2A IGKV1OR2-11 IGKV1OR2-9 CD34 SPOPL DEFA6 MYB RP11-322N21.2 RP11-572F4.1 PCBP2P1 BLID NUDT3 RP11-142C4.5
